Gene signatures from one study
Organism: Homo sapiens
Source: MSigDB 2026.2.Hs, chemical and genetic perturbations

223 genes: CLEC11A, PPIB, DKK3, S100A16, PDLIM3, MXRA8, LAMA4, PRSS23, PLS3, CPE, CD59, CNN3, DSTN, MFAP4, COL1A1, OSTC, COL4A1, THBS2, ITGB5, CLU, LGALS1, RAB13, S100A6, P4HB, CDH11, SOX4, S100A13, CSRP1, SVIL, ASPN, PTMS, SEPTIN11, SERPINF1, CD151, SPARC, RGS16, PALLD, MMP11, POSTN, CRIP2, EGFL6, COL5A1, SPRY1, IGFBP2, TGFB1I1, MGP, FLNA, SPATS2L, CAV1, IFITM3, APP, CRYAB, A2M, GJA1, RTL8C, DERL3, TPM2, FHL2, OLFML2B, LRP1, SPARCL1, PRELP, VIM, TIMP1, COL5A2, COL1A2, AEBP1, MT2A, EID1, RHOBTB3, COL12A1, MYH9, MDK, PDLIM7, LGALS3BP, MAP1B, PLAT, FAP, C1S, INHBA, MFGE8, CTSK, GPX8, PDLIM2, FN1, GLT8D2, SMOC2, FILIP1L, VKORC1, RND3, LOXL1, CSRP2, MT1M, COL6A1, CHN1, BEX3, IGFBP6, PMP22, TCF4, RCN1, PTTG1IP, CAVIN3, PPIC, IGFBP4, EMP1, CCDC80, CD99, COL8A1, SOD3, DPT, SULF1, CHPF, DCN, PPFIBP1, NDUFC2, GAS6, COX7A1, MYL9, MFAP5, CCN2, CD63, IGF2, IGFBP3, RCN3, RABAC1, PLAC9, FBN1, ITGB1, IGFBP5, TPM1, HTRA3, COL18A1, ID3, VCAM1, MT1X, MMP14, NEXN, PMEPA1, COL3A1, SERPING1, COL6A2, LUM, NNMT, COL6A3, CAVIN1, FBLN2, HSPB1, TIMP3, NBL1, TMEM98, SFRP2, MEG3, PCOLCE, EMP2, UACA, MXRA5, ENAH, COL11A1, HTRA1, SELENOP, PLAU, CRISPLD2, EMILIN1, MMP23B, C1R, TCEAL9, SDC2, TAX1BP3, LTBP1, FKBP10, ID1, LHFPL6, CERCAM, TNFRSF12A, ID4, COL4A2, SELENOM, FBLN1, ISLR, SPON2, CALU, TSPAN4, VCAN, ADIRF, FSTL1, CFH, FAM114A1, BGN, LTBP2, SERPINH1, ANTXR1, MFAP2, COL10A1, PDGFRB, CTHRC1, MT1E, MGST3, TIMP2, RARRES2, RRBP1, TPM4, TAGLN, EFEMP2, LPP, MMP2, IGFBP7, MYLK, ACTN1, CCN1, RAB34, THY1, CYB5R3, PRRX1, MSRB3, HCFC1R1, ECM1, ACTA2, LAPTM4A, KDELR2, RBP1, MARCKS, TUBB, CALD1
These are: Genes identifying cancer-associated fibroblasts (CAFs) and their associated tumor microenvironment (TME) remodeling activity in lung adenocarcinoma (LUAD), derived from integrated single-cell and bulk RNA-sequencing analysis. Source: Supplemental Table 3, Supplemental Digital Content 4, https://links.lww.com/JIT/A999.
Set name: GENGQIU_LUAD_CAF_MARKER_GENES

Publication: Liu G et al., PMID 40831319
Datasets: GSE123902
Abstract: This gene set consists of 227 marker genes identified through a comprehensive integrated analysis of single-cell RNA sequencing (scRNA-seq) and bulk transcriptomic data in lung adenocarcinoma (LUAD). Using scRNA-seq data from the Gene Expression Omnibus (GEO), researchers isolated cancer-associated fibroblasts (CAFs) and identified these 227 genes as highly specific markers for the CAF population within the tumor microenvironment (TME).
